Organism: Homo sapiens
Source: Probes & Drugs

Targets (48):
- ACVR1 (activin A receptor type 1): biochemical pActivity 5.4
- AURKB (aurora kinase B): biochemical pActivity 6.3
- BLK (BLK proto-oncogene, Src family tyrosine kinase): biochemical pActivity 6.1
- CDK1 (cyclin dependent kinase 1): biochemical pActivity 5.4
- CDK2 (cyclin dependent kinase 2): biochemical pActivity 5.3
- CDK5 (cyclin dependent kinase 5): biochemical pActivity 5.5
- CDK7 (cyclin dependent kinase 7): biochemical pActivity 5.5
- CDK8 (cyclin dependent kinase 8): biochemical pActivity 6.48
- CHEK2 (checkpoint kinase 2): biochemical pActivity 6.2
- CLK2 (CDC like kinase 2): biochemical pActivity 5.6
- CLK4 (CDC like kinase 4): biochemical pActivity 6.2
- CSNK1D (casein kinase 1 delta): biochemical pActivity 5.3
- CSNK1G2 (casein kinase 1 gamma 2): biochemical pActivity 5.6
- CSNK2A1 (casein kinase 2 alpha 1): biochemical pActivity 5.9
- DCLK1 (doublecortin like kinase 1): biochemical pActivity 5.7
- DYRK1B (dual specificity tyrosine phosphorylation regulated kinase 1B): biochemical pActivity 6.1
- FER (FER tyrosine kinase): biochemical pActivity 6.9
- FES (FES proto-oncogene, tyrosine kinase): biochemical pActivity 6.4
- FLT4 (fms related receptor tyrosine kinase 4): biochemical pActivity 5.4
- INSR (insulin receptor): biochemical pActivity 5.5
- IRAK1 (interleukin 1 receptor associated kinase 1): biochemical pActivity 5.2
- IRAK4 (interleukin 1 receptor associated kinase 4): biochemical pActivity 5.0
- KDR (kinase insert domain receptor): biochemical pActivity 6.1
- LRRK2 (leucine rich repeat kinase 2): biochemical pActivity 6.8
- LTK (leukocyte receptor tyrosine kinase): biochemical pActivity 6.2
- MAP4K4 (mitogen-activated protein kinase kinase kinase kinase 4): biochemical pActivity 6.3
- MAP4K5 (mitogen-activated protein kinase kinase kinase kinase 5): biochemical pActivity 7.0
- MAPK8 (mitogen-activated protein kinase 8): biochemical pActivity 6.2
- MARK2 (microtubule affinity regulating kinase 2): biochemical pActivity 5.8
- MARK3 (microtubule affinity regulating kinase 3): biochemical pActivity 5.7
- MINK1 (misshapen like kinase 1): biochemical pActivity 5.7
- MKNK2 (MAPK interacting serine/threonine kinase 2): biochemical pActivity 5.8
- MST1R (macrophage stimulating 1 receptor): biochemical pActivity 5.6
- NEK4 (NIMA related kinase 4): biochemical pActivity 5.3
- PAK4 (p21 (RAC1) activated kinase 4): biochemical pActivity 5.4
- PDGFRA (platelet derived growth factor receptor alpha): biochemical pActivity 5.6
- PDGFRB (platelet derived growth factor receptor beta): biochemical pActivity 5.8
- PKN2 (protein kinase N2): biochemical pActivity 5.1
- PLK4 (polo like kinase 4): biochemical pActivity 5.5
- PRKD2 (protein kinase D2): biochemical pActivity 5.3
- PRKD3 (protein kinase D3): biochemical pActivity 5.5
- ROCK1 (Rho associated coiled-coil containing protein kinase 1): biochemical pActivity 5.6
- ROCK2 (Rho associated coiled-coil containing protein kinase 2): biochemical pActivity 5.1
- ROS1 (ROS proto-oncogene 1, receptor tyrosine kinase): biochemical pActivity 6.1
- SLK (STE20 like kinase): biochemical pActivity 5.4
- STK17A (serine/threonine kinase 17a): biochemical pActivity 6.2
- STK3 (serine/threonine kinase 3): biochemical pActivity 5.3
- SYK (spleen associated tyrosine kinase): biochemical pActivity 6.1

Compound: PD242760
